# gamma-butyrobetaine dioxygenase activity

Organism: Drosophila melanogaster
Source: Gene Ontology annotations
Aspect: molecular function
Evidence codes: ISS sequence or structural similarity

Catalysis of the reaction: 2-oxoglutarate + 4-(trimethylammonio)butanoate + O2 = carnitine + CO2 + succinate.

Genes annotated directly (3):
- CG5321 (uncharacterized protein): enables, ISS
- CG10814 (uncharacterized protein): enables, ISS
- CG14630 (uncharacterized protein): enables, ISS

Identifier: GO:0008336
Synonyms: g-butyrobetaine dioxygenase activity; gamma-butyrobetaine,2-oxoglutarate dioxygenase activity
Parent terms: is a 2-oxoglutarate-dependent dioxygenase activity
